positive regulation of histone H3-K9 methylation
Homo sapiens, miEAA, miRPathDB GO Biological process mature

microRNAs (12):
hsa-miR-155-5p hsa-miR-15a-5p hsa-miR-195-5p hsa-miR-199a-5p hsa-miR-200c-3p hsa-miR-212-3p hsa-miR-342-5p hsa-miR-34a-5p hsa-miR-34c-5p hsa-miR-424-5p hsa-miR-449a hsa-miR-503-5p
